PMC8670244-12885 2021 9076 MOESM2 ESM.xlsx-NGS panel-BRAF BRAF
Homo sapiens, Enrichr library Rummagene kinases

Study: PMC8670244
Set type: gene sets mined from supplementary tables of open-access papers
Resource: https://rummagene.com/

Genes (13):
CCND1, CCND3, BTK, CD79A, CD28, CALR, CCND2, BRCA1, BRCA2, CD274, CARD11, BTG1, CBL
